Gene list: Morphological abnormality of the pyramidal tract
Species: Homo sapiens
Database: Enrichr library DisGeNET
Set type: genes associated with a disease
Resource: https://www.disgenet.org

Genes (16):
- ATXN10 (ataxin 10)
- ATXN8 (ataxin 8)
- ATXN8OS (ATXN8 opposite strand lncRNA)
- CTC1 (CST telomere replication complex component 1)
- DPYS (dihydropyrimidinase)
- GAN (gigaxonin)
- KCNC3 (potassium voltage-gated channel subfamily C member 3)
- L2HGDH (L-2-hydroxyglutarate dehydrogenase)
- MAPT (microtubule associated protein tau)
- PLA2G6 (phospholipase A2 group VI)
- PRKRA (protein activator of interferon induced protein kinase EIF2AK2)
- SLC19A3 (solute carrier family 19 member 3)
- SLC25A15 (solute carrier family 25 member 15)
- SLC6A3 (solute carrier family 6 member 3)
- TREX1 (three prime repair exonuclease 1)
- VAPB (VAMP associated protein B and C)
